PMC6592166-thnov09p4141s4.xlsx-LC508 Up 130 sigGenes log2TE-geneSymbol
Homo sapiens, Enrichr library Rummagene signatures

Study: PMC6592166
Set type: gene sets mined from supplementary tables of open-access papers
Resource: https://rummagene.com/

Labelled up (133):
- SLC22A25 (solute carrier family 22 member 25)
- OBSL1 (obscurin like cytoskeletal adaptor 1)
- EPN1 (epsin 1)
- NHERF2 (NHERF family PDZ scaffold protein 2)
- SCAMP4 (secretory carrier membrane protein 4)
- BCAM (basal cell adhesion molecule (Lutheran blood group))
- SLC12A7 (solute carrier family 12 member 7)
- DDIT3 (DNA damage inducible transcript 3)
- CEP170B (centrosomal protein 170B)
- CASP9 (caspase 9)
- MAN2A2 (mannosidase alpha class 2A member 2)
- DACT3 (dishevelled binding antagonist of beta catenin 3)
- NOTCH4 (notch receptor 4)
- NUP210 (nucleoporin 210)
- COL5A1 (collagen type V alpha 1 chain)
- SEMA6C (semaphorin 6C)
- SSU72 (SSU72 homolog, RNA polymerase II CTD phosphatase)
- ARHGAP4 (Rho GTPase activating protein 4)
- CSNK1D (casein kinase 1 delta)
- ZYX (zyxin)
- COL27A1 (collagen type XXVII alpha 1 chain)
- ARHGEF1 (Rho guanine nucleotide exchange factor 1)
- LAMA5 (laminin subunit alpha 5)
- TENM1 (teneurin transmembrane protein 1)
- KDM4B (lysine demethylase 4B)
- CNPY3 (canopy FGF signaling regulator 3)
- DYSF (dysferlin)
- CHPF (chondroitin polymerizing factor)
- TOR3A (torsin family 3 member A)
- STAB1 (stabilin 1)
- SH3TC1 (SH3 domain and tetratricopeptide repeats 1)
- HAO2 (hydroxyacid oxidase 2)
- COL6A1 (collagen type VI alpha 1 chain)
- MT1X (metallothionein 1X)
- RNF123 (ring finger protein 123)
- CTC1 (CST telomere replication complex component 1)
- PLXNB2 (plexin B2)
- CLSTN3 (calsyntenin 3)
- PREX1 (phosphatidylinositol-3,4,5-trisphosphate dependent Rac exchange factor 1)
- COL3A1 (collagen type III alpha 1 chain)
- CDC42EP1 (CDC42 effector protein 1)
- LBH (LBH regulator of Wnt signaling pathway)
- FDXR (ferredoxin reductase)
- MLXIPL (MLX interacting protein like)
- SLC22A9 (solute carrier family 22 member 9)
- PTPN18 (protein tyrosine phosphatase non-receptor type 18)
- RETREG2 (reticulophagy regulator family member 2)
- CARD10 (caspase recruitment domain family member 10)
- KIF1C (kinesin family member 1C)
- RUSC1 (RUN and SH3 domain containing 1)
- BCL2L12 (BCL2 like 12)
- IL4R (interleukin 4 receptor)
- PRCC (proline rich mitotic checkpoint control factor)
- LTB (lymphotoxin beta)
- GPAT3 (glycerol-3-phosphate acyltransferase 3)
- NOTCH3 (notch receptor 3)
- COL1A2 (collagen type I alpha 2 chain)
- LTBP4 (latent transforming growth factor beta binding protein 4)
- HMG20B (high mobility group 20B)
- SEPHS2 (selenophosphate synthetase 2)
- SORBS3 (sorbin and SH3 domain containing 3)
- TNRC18 (trinucleotide repeat containing 18)
- TNPO2 (transportin 2)
- ABCC5 (ATP binding cassette subfamily C member 5)
- HAL (histidine ammonia-lyase)
- SERINC2 (serine incorporator 2)
- CIC (capicua transcriptional repressor)
- KMT2D (lysine methyltransferase 2D)
- ELN (elastin)
- KAT2A (lysine acetyltransferase 2A)
- TSPYL2 (TSPY like 2)
- SIRPA (signal regulatory protein alpha)
- PCNX3 (pecanex 3)
- ATF5 (activating transcription factor 5)
- BRD3 (bromodomain containing 3)
- SRRT (serrate, RNA effector molecule)
- MIDEAS (mitotic deacetylase associated SANT domain protein)
- BRD4 (bromodomain containing 4)
- TMEM94 (transmembrane protein 94)
- MT2A (metallothionein 2A)
- THEM6 (thioesterase superfamily member 6)
- MINK1 (misshapen like kinase 1)
- SART1 (spliceosome associated factor 1, recruiter of U4/U6.U5 tri-snRNP)
- AGRN (agrin)
- ARAP1 (ArfGAP with RhoGAP domain, ankyrin repeat and PH domain 1)
- PPRC1 (PPARG related coactivator 1)
- SIPA1 (signal-induced proliferation-associated 1)
- COL1A1 (collagen type I alpha 1 chain)
- CAMSAP3 (calmodulin regulated spectrin associated protein family member 3)
- GPRC5C (G protein-coupled receptor class C group 5 member C)
- SLC22A10 (solute carrier family 22 member 10 (gene/pseudogene))
- ERBB2 (erb-b2 receptor tyrosine kinase 2)
- OAF (out at first homolog)
- SCAF1 (SR-related CTD associated factor 1)
- FOXP4 (forkhead box P4)
- POLR2E (RNA polymerase II, I and III subunit E)
- EBNA1BP2 (EBNA1 binding protein 2)
- SLC27A3 (solute carrier family 27 member 3)
- ESPL1 (extra spindle pole bodies like 1, separase)
- SF1 (splicing factor 1)
- NAV2 (neuron navigator 2)
- CHKA (choline kinase alpha)
- IRF3 (interferon regulatory factor 3)
- WNK2 (WNK lysine deficient protein kinase 2)
- PASK (PAS domain containing serine/threonine kinase)
- RAD23A (RAD23 nucleotide excision repair protein A)
- ZC3H13 (zinc finger CCCH-type containing 13)
- RAB11B (RAB11B, member RAS oncogene family)
- MPND (MPN domain containing)
- LAD1 (ladinin 1)
- KLF4 (KLF transcription factor 4)
- STUB1 (STIP1 homology and U-box containing protein 1)
- LTBR (lymphotoxin beta receptor)
- PRDX5 (peroxiredoxin 5)
- CDK9 (cyclin dependent kinase 9)
- ANKRD11 (ankyrin repeat domain 11)
- PNPLA2 (patatin like domain 2, triacylglycerol lipase)
- PTPN23 (protein tyrosine phosphatase non-receptor type 23)
- COL4A2 (collagen type IV alpha 2 chain)
- TGFB1 (transforming growth factor beta 1)
- NCOR2 (nuclear receptor corepressor 2)
- CITED4 (Cbp/p300 interacting transactivator with ED-rich tail 4)
- LTBP3 (latent transforming growth factor beta binding protein 3)
- LSP1 (lymphocyte specific protein 1)
- DOK2 (docking protein 2)
- ITGAX (integrin subunit alpha X)
- PER1 (period circadian regulator 1)
- USP36 (ubiquitin specific peptidase 36)
- MKNK2 (MAPK interacting serine/threonine kinase 2)
- PTMS (parathymosin)
- JUND (JunD proto-oncogene, AP-1 transcription factor subunit)
- CCDC9 (coiled-coil domain containing 9)
- MARCKSL1 (MARCKS like 1)
